# craniosynostosis 7

Organism: Homo sapiens
Source: Alliance of Genome Resources disease annotations
Evidence codes: IAGP association of genotype and phenotype

A craniosynostosis characterized by skull deformity and the inability of the skull's growth to keep up with the developing brain that has material basis in a weakly penetrant heterozygous mutation in the SMAD6 gene on chromosome 15q22, typically with the risk allele of a common variant near the BMP2 gene on chromosome 20p12, resulting in potential intracranial pressure elevation.

Associated genes (1):
- SMAD6 (SMAD family member 6): implicated, IAGP

Identifier: DOID:0060912
Synonyms: craniosynostosis 7, digenic; CRS7; CRS7, DIGENIC
Parent terms: is a digenic disease; is a craniosynostosis
